Compounds and their targets, Probes & Drugs
Organism: Homo sapiens

BENCYCLOQUIDIUM: CHRM2 (biochemical pActivity 8.21)
YM 46303: CHRM2 (biochemical pActivity 8.42; cellular pActivity 7.84); CHRM1 (biochemical pActivity 9.49; cellular pActivity 8.52); CHRM3 (biochemical pActivity 9.85; cellular pActivity 8.22)
OXITROPIUM: CHRM2 (biochemical pActivity 8.52); CHRM1 (cellular pActivity 8.52)
J 104129 fumarate: CHRM2 (cellular pActivity 6.31); CHRM1 (cellular pActivity 7.72); CHRM3 (biochemical pActivity 8.38; cellular pActivity 8.38)
PD241559: CHRM2 (cellular pActivity 6.89); CHRM1 (cellular pActivity 8.28); CHRM3 (cellular pActivity 8.64)
PD093006: CHRM2 (cellular pActivity 7.05); CHRM3 (cellular pActivity 7.7); CHRM1 (cellular pActivity 6.66)
PD241705: CHRM2 (cellular pActivity 7.1)
PD092976: CHRM2 (cellular pActivity 7.31); CHRM1 (cellular pActivity 6.27); CHRM3 (cellular pActivity 7.64)
PD092970: CHRM2 (cellular pActivity 7.32); CHRM1 (cellular pActivity 6.66); CHRM3 (cellular pActivity 7.75)
PD092996: CHRM2 (cellular pActivity 7.92); CHRM1 (cellular pActivity 6.85); CHRM3 (cellular pActivity 8.24)
PD092980: CHRM2 (cellular pActivity 7.92); CHRM1 (cellular pActivity 7.51); CHRM3 (cellular pActivity 8.31)
PD092992: CHRM2 (cellular pActivity 8.06); CHRM3 (cellular pActivity 7.85); CHRM1 (cellular pActivity 7.07)
PD092982: CHRM2 (cellular pActivity 8.62); CHRM1 (cellular pActivity 7.68); CHRM3 (cellular pActivity 8.48)
PD092986: CHRM2 (cellular pActivity 8.7); CHRM1 (cellular pActivity 7.92); CHRM3 (cellular pActivity 8.57)
PD092998: CHRM2 (cellular pActivity 8.72); CHRM3 (cellular pActivity 8.54); CHRM1 (cellular pActivity 7.72)
PD062645: CHRM2 (cellular pActivity 9.09)
PD092988: CHRM2 (cellular pActivity 9.18); CHRM3 (cellular pActivity 8.82); CHRM1 (cellular pActivity 8.23)
PD133191: CHRM2; CHRM3
CEVIMELINE: CHRM3 (agonist); CHRM1 (agonist)
ZAMIFENACIN: CHRM3 (antagonist)
LAS190792: CHRM3 (antagonist; biochemical pActivity 8.8; cellular pActivity 8.8; drug target); ADRB2 (agonist; biochemical pActivity 9.6; cellular pActivity 8.8; drug target)
Tarafenacin: CHRM3 (antagonist; cellular pActivity 8.82; drug target); CHRM2 (cellular pActivity 7.01); CHRM1 (cellular pActivity 9.05)
AZD-9164: CHRM3 (antagonist; cellular pActivity 9.8; drug target)
IMIDAFENACIN: CHRM3 (antagonist; drug target); CHRM1 (antagonist); CHRM2 (antagonist)
DAROTROPIUM BROMIDE + GSK-642444: CHRM3 (biochemical pActivity 10.0; cellular pActivity 10.22); CHRM2 (cellular pActivity 9.8); CHRM1 (cellular pActivity 10.3)
ESAPRAZOLE: CHRM3 (biochemical pActivity 4.06); SIGMAR1 (biochemical pActivity 4.57); CHRM5 (biochemical pActivity 4.15)
(1S,3'S)-Solifenacin: CHRM3 (biochemical pActivity 6.13); CHRM1 (biochemical pActivity 6.64); CHRM2 (biochemical pActivity 5.46)
PD076277: CHRM3 (biochemical pActivity 7.6); CHRM2 (biochemical pActivity 6.5)
WAY-132983: CHRM3 (biochemical pActivity 8.33); CHRM1 (biochemical pActivity 8.96; cellular pActivity 7.8); CHRM2 (biochemical pActivity 8.28)
atropine: CHRM3 (biochemical pActivity 8.49)
ipratropium: CHRM3 (biochemical pActivity 8.52; cellular pActivity 8.52)
Velufenacin: CHRM3 (biochemical pActivity 8.8)
PF-4348235 HCl: CHRM3 (biochemical pActivity 9.14); GPM3 (biochemical pActivity 7.92); ADRB2 (biochemical pActivity 8.24; cellular pActivity 8.43)
TIOTROPIUM BROMIDE: CHRM3 (biochemical pActivity 9.9); CHRM2 (biochemical pActivity 9.8)
PD243150: CHRM3 (cellular pActivity 4.84); GPRC6A (cellular pActivity 5.26)
NOCARDIMICIN F: CHRM3 (cellular pActivity 5.54)
NOCARDIMICIN A: CHRM3 (cellular pActivity 5.56)
NOCARDIMICIN C: CHRM3 (cellular pActivity 5.66)
NOCCARDIMICIN E: CHRM3 (cellular pActivity 5.68)
ALAMETHICIN: CHRM3 (cellular pActivity 6.21)
